Transcription factor: MEF2B (myocyte enhancer factor 2B) (part 3 of 3)
Species: Homo sapiens
Database: UniBind robust binding sites
Method: ChIP-seq peaks with a well-placed motif match, within 1000 bases of a transcription start site; from most of the collection's experiments

Genes with a site, most supported first, continued:
DCAF7 ENSG00000288894 SMARCD2 ENSG00000291117 AMZ2P1 RGS9 NOL11 ARSG ABCA9 TTYH2 ATP5PD KCTD2 MIF4GD MIF4GD-DT SLC25A19 RNU6-938P MIR4738 ENSG00000267376 UBALD2 RNU6-24P ENSG00000267084 MXRA7 AC005837.4 SEPTIN9-DT SEPTIN9
ENSG00000279572 SCAT1 CYTH1 CANT1 ENSG00000262772 SLC26A11 SGSH AC027601.4 P4HB ANAPC11 DUS1L TEX19 CYBC1 FOXK2 ENSG00000288807 YES1 NDC80 METTL4 TMEM200C NDUFV2 ENSG00000265257 ENSG00000288939 AP005271.1 NAPG AP001180.2
MIR7153 ENSG00000267292 AP005482.2 PTPN2 CEP192 ENSG00000267239 MIR4526 RPL34P32 LINC02958 ENSG00000266296 ASXL3 ENSG00000267642 ZSCAN30 ZNF271P AC011815.1 INO80C ENSG00000267140 ENSG00000289891 GALNT1 RMP24 ENSG00000278986 RPRD1A ENSG00000280365 EPG5 PIAS2
KATNAL2 MIR4527HG SMAD7 DYM SMAD4 ENSG00000289868 POLI C18orf54 STARD6 LOC105372126 RNU6-742P LOC105372143 ENSG00000267396 LINC03110 LMAN1 AC022726.2 ENSG00000275448 RTTN LOC105372180 TIMM21 FBXO15 CNDP2 ZNF407 ZNF407-AS1 ZNF236
ZNF236-DT ENSG00000266844 ENSG00000267409 RBFA AC090360.1 AC010641.2 BSG REXO1 KLF16 ADAT3 SCAMP4 AC092068.1 MIR7850 SGTA TBXA2R DAPK3 ANKRD24 YJU2 ENSG00000280247 CHAF1A AC011498.3 LRG1 ENSG00000267385 AC005339.1 DPP9
MIR7-3HG MIR7-3 ENSG00000290068 RPL36 RANBP3 ENSG00000267299 KHSRP RPL7P50 SH2D3A ZNF557 MBD3L3 XAB2 PET100 ENSG00000268400 ZNF266 ENSG00000287275 ZNF426 ZNF426-DT ZNF562 PIN1 PIN1-DT ANGPTL6 DNMT1 SLC44A2 ILF3
ILF3-DT RAB3D TMEM205 CCDC159 SWSAP1 AC024575.1 PRKCSH ODAD3 ZNF653 ENSG00000267477 ECSIT ZNF627 ZNF433-AS1 ENSG00000286098 ENSG00000257355 ZNF878 FBXW9 LYL1 MRI1 C19orf53 RLN3 ASF1B ADGRL1-AS1 WIZ MIR1470
ENSG00000269243 HSH2D FAM32A KLF2 USE1 GTPBP3 COLGALT1 CCDC124 KCNN1 PIK3R2 ENSG00000268173 ENSG00000269145 ELL FKBP8 UBA52 COPE DDX49 ZNF253 ZNF737 ZNF708 ZNF738 ZNF724 ZNF675 ZNF726 ZNF507
PDCD5 KCTD15 UBA2 LOC124904695 ZNF30 ENSG00000270876 FFAR1 KIRREL2 NFKBID ALKBH6 ENSG00000248101 LOC101927572 TBCB POLR2I ENSG00000279504 CAPNS1 LINC00665 ZNF382 ZNF461 ZNF383 LINC01535 PSMD8 ENSG00000267375 PAK4 PLEKHG2
ENSG00000269588 ZNF780A AC005614.1 ENSG00000269749 AKT2 SERTAD3 SERTAD3-AS1 LTBP4 AC008537.2 AXL ENSG00000269800 RPS19 CD79A GSK3A ENSG00000279539 MEGF8 AC005392.3 PLAUR ZNF235 ZNF180 MIR4531 RNU6-611P ZNF296 PPP1R37 TRAPPC6A
BLOC1S3 VASP OPA3 SYMPK PRKD2 SLC1A5 SAE1 MIR3190 MIR3191 CCDC9 AC008532.1 C5AR2 KPTN ENSG00000268061 BICRA AC010519.1 BICRA-AS2 GRWD1 CYTH2 LOC105372430 SPHK2 RPL18 GYS1 RUVBL2 SNRNP70
KASH5 LOC101928295 PIH1D1 ALDH16A1 RPL13A PRRG2 NOSIP PRR12 SCAF1 BCL2L12 IRF3 PRMT1 TBC1D17 AKT1S1 ENSG00000142539 KLK15 AC008750.4 ETFB ENSG00000269403 FPR1 ZNF350 ZNF432 AC011468.5 PPP2R1A ZNF808
ZNF83 ZNF816 ZNF816-ZNF321P RPS9 AC245052.1 ENSG00000224579 LAIR1 LENG8 LENG8-AS1 ENSG00000235181 LILRB4 ENSG00000267265 KMT5C AC020922.4 NAT14 ZNF865 ZNF784 U2AF2 ENSG00000266907 ENSG00000267145 ZNF460 ZNF329 ERVK3-1 TMEM18 TMEM18-DT
AC010729.2 RSAD2 CMPK2 AC007463.1 ENSG00000235665 ENSG00000225642 YWHAQ KLF11 ODC1 SNORA80B LINC01954 AC099344.2 MIR3681HG TRIB2 AC009486.2 CENPO DNAJC27 DNAJC27-AS1 ENSG00000224220 MPV17 PPP1CB LOC100505774 YPEL5 YIPF4 TTC27
LTBP1 MAP4K3-DT ENSG00000227028 ENSG00000252804 CRIPT PIGF EPCAM ENSG00000234690 FBXO11 LOC100506235 PPP1R21 ENSG00000272663 STON1 CHAC2 ERLEC1 ENSG00000115239 ACYP2 CIMIP6 CFAP36 FANCL AC007250.1 ENSG00000228590 USP34 USP34-DT COMMD1
UGP2 ENSG00000289943 VPS54 AC012368.1 LINC01800 LINC02245 LINC01812 PPP3R1 NFU1 ENSG00000226186 TEX261 ENSG00000258881 MCEE ZNF638 DYSF FBXO41 EGR4 DUSP11 DGUOK AC073046.1 MOB1A MTHFD2 ENSG00000233155 C2orf81 MRPL53
TTC31 CCDC142 AUP1 HTRA2 LOC124906189 GCFC2 AC005034.6 KCMF1 ENSG00000290085 GGCX ST3GAL5 ENSG00000232504 POLR1A PTCD3 CHMP3 RMND5A ENSG00000266931 ANAPC1P2 AC092651.3 RPIA EIF2AK3 IGKC ENSG00000290104 IGKV3-20 IGKV2-30
IGKV1D-8 AC021188.1 NCAPH ARID5A ACTR1B LOC124900516 TSGA10 LIPT1 ENSG00000273155 MITD1 MRPL30 LINC01849 AC092168.2 ENSG00000230140 RPL31 AC016738.1 TBC1D8 TBC1D8-AS1 CNOT11 IL18R1 LINC01102 TGFBRAP1 CCDC138 MIR4435-2HG ANAPC1
ZC3H8 CHCHD5 IL1RN ENSG00000234174 ENSG00000226856 DBI C2orf76 CLASP1 TSN MYO7B ENSG00000227745 ENSG00000232474 MGAT5 ACMSD UBXN4 CXCR4 ENSG00000289974 KYNU AC096666.1 ACVR2A MMADHC MMADHC-DT ARL6IP6 PRPF40A ENSG00000227682
AC096589.1 ACVR1 BAZ2B RBMS1 AC009495.3 TTC21B XIRP2 KLHL41 FASTKD1 MYO3B MYO3B-AS1 GORASP2 METAP1D ATF2 MIR933 AC096649.1 HOXD3 AC074286.1 HNRNPA3 AC079305.3 MIR4444-1 PRKRA PJVK ENSG00000226564 UBE2E3
MIR4437 ENSG00000289389 NUP35 AC093639.2 ZNF804A ZC3H15 HIBCH NEMP2 NEMP2-DT STAT1 NABP1 ENSG00000288900 AC114760.2 HECW2-AS1 CCDC150 ENSG00000282836 GTF3C3 COQ10B MOB4 KCTD18 NIF3L1 PPIL3 NDUFB3 HYCC2 CFLAR
ICA1L CARF WDR12 NBEAL1 CYP20A1 ENSG00000289294 ABI2 AC080075.1 CD28 AC016903.1 LOC105373845 NRP2 ENSG00000277502 PIKFYVE ENSG00000234281 IKZF2 AC079610.1 AC072062.1 MREG TUBA4A DNPEP LOC105373888 MRPL44 DOCK10 ENSG00000290086
ENSG00000290097 TRIP12 FBXO36 SP140L MIR4777 AC017104.1 NUCLEOLIN PTMA COPS7B PDE6D EIF4E2 TIGD1 MIR5001 INPP5D ATG16L1 UBE2F-SCLY KLHL30 ILKAP PER2 ENSG00000283635 ASB1 AC016999.1 HDAC4 HDAC4-AS1 ING5
PDCD1 NRSN2-AS1 NRSN2 RBCK1 TBC1D20 PSMF1 AL110114.1 SNRPB CPXM1 MAVS SMOX TMEM230 CDS2 PCNA TRMT6 MCM8 ENSG00000286235 PLCB1-IT1 PAK5 BTBD3 LOC613266 SNRPB2 AL034428.1 ENSG00000212555 DTD1
LCDR CFAP61 CRNKL1 NXT1 NAPB ENSG00000274173 FRG1CP ENSG00000291100 FRG1BP DEFB124 BCL2L1-AS1 TM9SF4 AL121583.1 LOC101929698 NOL4L-DT COMMD7 ENSG00000285382 DNMT3B XPOTP1 ASIP DYNLRB1 EDEM2 ENSG00000235214 EIF6 ENSG00000230155
ROMO1 NFS1 ENSG00000289872 RBL1 AL136172.1 AL109614.1 RN7SL116P ZHX3 RNU6-1018P SRSF6 ENSG00000288000 TOX2 TTPAL ACOT8 ZSWIM3 ZSWIM1 AL162458.1 RPL35AP LINC00494 AL049541.1 CSE1L CSE1L-DT SLC9A8 SPATA2 PEDS1-UBE2V1
PEDS1 ENSG00000228663 LINC01524 PFDN4 AURKA CSTF1 ZBP1 GNAS-AS1 ENSG00000274491 ENSG00000275069 ATP5F1E ENSG00000289837 PRELID3B PPP1R3D FAM217B LOC105372705 ENSG00000277496 ENSG00000222439 UCKL1 PRPF6 NPBWR2 ENSG00000275945 USP25 AP000235.1 AP001596.1
ADAMTS1 AF129075.1 CCT8 ENSG00000156273 BACH1-IT1 AP000255.1 OLIG2 IFNAR2 IFNAR2-IL10RB TMEM50B GART DONSON ENSG00000237945 RCAN1 RUNX1-AS1 CBR3 CBR3-AS1 HLCS-AS1 AP001432.1 ERG ETS2 PSMG1 AF129408.1 BRWD1 ENSG00000255568
MX1 C2CD2 ZNF295-AS1 TMPRSS3 KRTAP12-3 ENSG00000288842 DIP2A ENSG00000289421 ENSG00000290931 SLC25A18 BCL2L13 ATP6V1E1 CLTCL1 ENSG00000287146 UFD1-AS1 C22orf39 RPL8P5 AC006547.2 DGCR6L AC007663.3 LOC107985532 MIR301B PPIL2 AP000553.9 IGLVI-70
IGLV4-69 ENSG00000233720 IGLV6-57 IGLV5-45 ENSG00000234928 AP000345.2 SLC2A11 AP000350.5 CABIN1 GGT1 CRYBB2P1 HPS4 AL020994.1 AL049536.1 ENSG00000227838 ZNRF3 PES1 DRG1 EIF4ENIF1 AL096701.4 PISD ENSG00000230866 Z82198.1 Z82244.2 Z82244.1
MB RBFOX2 TXN2 CSF2RB GGA1 CSNK1E DDX17 GTPBP1 SGSM3 ST13 XPNPEP3 RANGAP1 SNU13 C22orf46P CCDC134 NDUFA6 NDUFA6-DT AL021878.2 LINC01315 POLDIP3 Z93241.1 RNU12 MCAT LINC00207 AL121672.1
ZBED4 TRABD AL022328.3 TUBGCP6 ENSG00000288871 MAPK11 RPL23AP82 ENSG00000275981 GRM7-AS3 LMCD1 ENSG00000227110 OXTR RPUSD3 JAGN1 EMC3 ENSG00000180385 ENSG00000291224 BRK1 ATG7 TSEN2 LINC02022 XPC LSM3 SLC6A6 CCDC174
COL6A4P1 RNU6-454P EAF1 METTL6 ANKRD28 AC090945.1 LINC00690 AC010139.1 TBC1D5 LOC105376975 SATB1 RAB5A EFHB SGO1 ENSG00000231304 ENSG00000223791 NKIRAS1 THRB AZI2 ZCWPW2 ENSG00000283563 RBMS3 RBMS3-AS3 RBMS3-AS2 KLHL25P1
CMTM8 DYNC1LI1 POLE4P1 UBP1 PDCD6IP PDCD6IP-DT MLH1 EPM2AIP1 LRRFIP2 ENSG00000290046 OXSR1 CTNNB1 SS18L2 LOC124906232 HHATL ABHD5 ZDHHC3 CAMP ZNF589 ENSG00000279144 SELENOK ENSG00000289063 TASOR AC097358.2 DNAH12
ENSG00000174840 AC092418.2 FHIT SUCLG2-DT EOGT ENSG00000244513 LOC105377155 EIF4E3 CCDC137P1 AC112219.2 FAM86DP LINC02018 AC108752.1 ENSG00000288004 ENSG00000239614 NSUN3 DHFR2 LINC00879 FILIP1L TRMT10C RPS18P5 CEP97 RDUR ALCAM ENSG00000242759
DUBR DPPA2 ZBED2 PHLDB2 GCSAM BTLA AC026341.1 IGSF11-AS1 B4GALT4 TMEM39A GSK3B-DT FBXO40 SEMA5B MYLK ENSG00000244286 FAM86JP LINC02614 AC092903.2 RUVBL1 AC080005.1 RPN1 ISY1 ISY1-RAB43 ENSG00000288996 ENSG00000248459
LOC100420298 MRPL3 LOC105374114 UBA5 ACAD11 ENSG00000214301 ANAPC13 MSL2 PCCB ENSG00000214283 DBR1 MRAS ZBTB38 KRT18P35 ATP1B3 RNU6-509P TFDP2 U2SURP U2SURP-AS1 DIPK2A PLSCR4 PLSCR1 GYG1 HPS3 COMMD2
SELENOT LOC101928105 SIAH2 ENSG00000289005 ENSG00000289315 RAP2B ENSG00000238755 ENSG00000240875 ENSG00000241879 AC092944.1 GFM1 BRD7P2 IFT80 SMC4 AC079910.1 GOLIM4 AC069243.1 SAMD7 ENSG00000244039 PRKCI SKIL ENSG00000287899 NCEH1 AC108667.2 NLGN1-AS1
AC007953.1 ZMAT3 PIK3CA-DT MFN1 RPL29P34 ATP11B ENSG00000240063 MCCC1 PARL RPSAP31 ENSG00000283765 EIF2B5 ENSG00000272721 AP2M1 ABCF3 EIF4G1 SENP2 LINC02052 RNU6-1105P GPS2P2 AC112907.3 RFC4 ST6GAL1 BCL6 AC068295.1
TP63 OPA1 EEF1A1P23 XXYLT1-AS2 RN7SL36P ENSG00000229325 ACAP2 RNU6ATAC24P AC069213.1 TNK2 ENSG00000224614 ZDHHC1P1 AC092933.2 ENSG00000232065 NRROS ENSG00000288990 PIGX CEP19 RUBCN ENSG00000215367 RGS12 AC113615.1 MRFAP1L2 LINC02482 TBC1D14
AC097382.3 AFAP1 RNA5SP152 SLC2A9 WDR1 ENSG00000289865 CLNK ENSG00000249334 ZBED11 ENSG00000288606 CD38 TAPT1-AS1 PI4K2B SEPSECS ENSG00000281501 STIM2 ARAP2-AS1 AC021860.1 TLR1 RN7SL558P N4BP2 ENSG00000205794 AC095057.4 RNA5SP160 ENSG00000289761
TMEM33 ENSG00000249771 PGBD3P4 NFXL1 TEC FRYL OCIAD1 SCFD2 FIP1L1 ENSG00000282278 CEP135 PAICS PPAT POLR2B NOA1 UGT2B17 EPGN G3BP2 USO1 PPEF2 LOC100421141 BMP3 ENSG00000234568 RPL7AP26 SEC31A
THAP9 THAP9-AS1 MAPK10 NUDT9 SPARCL1 HERC6 MMRN1 SMARCAD1 SMARCAD1-DT MIR3684 MTTP TRMT10A LINC01216 SLC39A8 ENSG00000248161 AF213884.3 MANBA CISD2 SLC9B2 AC004053.1 PPA2 TBCK AIMP1 DKK2 PAPSS1
LEF1 MCUB PLA2G12A ELOVL6 ENSG00000288913 ENSG00000243280 AP1AR ENSG00000260526 METTL14 METTL14-DT USP53 ENSG00000178636 EXOSC9 RN7SL335P ENSG00000250322 LINC01091 ANKRD50 INTU PLK4 LARP1B SLC7A11 ELF2 ENSG00000288785 MGST2 RNF150
INPP4B ENSG00000248924 OTUD4 SMAD1-AS2 C4orf51 ZNF827 NR3C2 RPS3A RPS3AP18 MND1 AC104083.1 NAF1 MARCHF1 RNU6-1096P MIR4276 AGA ING2-DT IRF2 IRF2-DT AC099343.4 ENSG00000271538 MIR4455 ZFP42 ENSG00000248925 PDCD6
PDCD6-AHRR LOC124900931 CLPTM1L NDUFS6 MRPL36 IRX4 ENSG00000249116 MTRR FASTKD3 MARCHF6 MARCHF6-DT TRIO ZNF622 ENSG00000289112 RETREG1 PURPL C5orf22 GOLPH3 RNU6-378P TARS1 ENSG00000249572 ENSG00000215158 LOC124900957 RAI14 IL7R
C9 TTC33 RPL37 GHR ENSG00000286656 ENSG00000289206 TMEM267 AC114956.3 EMB RPL37P25 HSPB3 IL31RA ENSG00000248727 AC008937.1 ENSG00000289152 ERCC8 NDUFAF2 LINC03152 DIMT1 HTR1A SREK1IP1 TRIM23 TRAPPC13 SHLD3 NLN
SGTB ERBIN SREK1 AC025442.1 LOC124900198 CCNB1 CDK7 AK6 RAD17 TAF9 BDP1 PTCD2 MRPS27 TNPO1 ENSG00000249085 NSA2 GFM2 CERT1 POLK AGGF1 ENSG00000285000 ZBED3 ZBED3-AS1 PDE8B WDR41
TBCA AP3B1 ARSB THBS4-AS1 ZFYVE16 ENSG00000289317 ATG10 MEF2C-AS2 MEF2C-AS1 AC099554.1 LUCAT1 ARRDC3-AS1 AC008840.1 GGCTP1 ERAP1 RIOK2 AC008883.3 CHD1 LOC100289230 FAM174A FAM174A-DT SRP19 RNU4ATAC13P TICAM2 ENSG00000249249
LOC124901048 COMMD10 ENSG00000271918 SEMA6A SEMA6A-AS1 HSD17B4 CSNK1G3 ENSG00000288766 ENSG00000250603 IRF1 MIR3661 ENSG00000270177 ENSG00000272772 SEC24A PITX1-AS1 LECT2 KLHL3 HNRNPA0 ENSG00000120709 CDC25C RNU5B-4P STING1 AC008667.1 PFDN1 ANKHD1
ANKHD1-DT ANKHD1-EIF4EBP3 APBB3 SLC35A4 MIR6831 VTRNA1-1 ENSG00000292256 VTRNA1-2 PCDHGA12 RBM27 RBM27-POU4F3 TCERG1 ENSG00000241907 TCOF1 RPS14 RBM22 DCTN4 MFAP3 FAM114A2 GALNT10 FAXDC2 HAVCR2 ADAM19-AS1 ENSG00000253630 CLINT1
AC025437.4 AC025437.5 EBF1 LINC02202 NUDCD2 AC114321.1 AC091820.2 PANK3 DOCK2 ENSG00000253269 LINC01366 ENSG00000253348 BNIP1 ENSG00000253172 ENSG00000253428 ENSG00000289085 C5orf47 NOP16 HIGD2A UIMC1 MXD3 ENSG00000279821 NHP2 ENSG00000289726 HNRNPAB
ENSG00000289390 ENSG00000253520 RPL13P10 DUSP22 ENSG00000287265 IRF4 AL357054.4 ENSG00000230438 ENSG00000232999 NQO2 NQO2-AS1 BPHL SLC22A23 TGILR ECI2 AL136309.4 CDYL FARS2 LYRM4 FARS2-AS2 AL158817.1 RREB1 SSR1 RIOK1 CAGE1
DSP DSP-AS1 SNRNP48 ENSG00000217746 TFAP2A-AS2 ENSG00000183674 ENSG00000229401 SYCP2L ENSG00000145979 ENSG00000289257 RNU6-645P RNU6-1114P KIF13A RNF144B E2F3 ENSG00000289981 CDKAL1 SOX4 C6orf62 LINC02828 H3C1 H2AC4 ENSG00000216331 H4C5 H2BC8
H2AC8 H3C6 H2AC9P H3C7 H3C8 H2AC10P H2BC10 ENSG00000290789 LOC101928743 ENSG00000290055 LOC105374988 LINC00240 ENSG00000287966 H2BC11 H4C9 ENSG00000290032 ENSG00000290009 H3C10 H2BC14 H2AC14 H4C11 H4C12 H2BC15 H2AC15 ENSG00000217539
ZSCAN31 ENSG00000289467 ENSG00000290051 LINC00533 OR2AD1P GABBR1 POLR1H POLR1HASP ENSG00000278773 PPP1R11 TRIM26 LINC02569 MRPS18B PPP1R10 C6orf136 MDC1 TUBB ENSG00000237775 GTF2H4 ENSG00000288473 ENSG00000222895 LTA ENSG00000289406 LST1 APOM
BAG6 C6orf47 ENSG00000263020 HSPA1B ENSG00000289829 FKBPL PPT2-EGFL8 LOC100507547 ENSG00000285085 GPSM3 NOTCH4 PSMB8-AS1 PSMB8 LINC03219 ENSG00000289559 HLA-DMB HLA-DPA1 HLA-DPB1 VPS52 RPS18 CUTA RPS10 RPS10-NUDT3 PACSIN1 ILRUN
TAF11 ANKS1A ENSG00000286550 MIR5690 FKBP5 MAPK13 KCTD20 PXT1 RN7SL502P PPIL1 C6orf89 ENSG00000229559 SAYSD1 DAAM2 APOBEC2 TOMM6 USP49 CCND3 TAF8 MRPS10 TRERF1 UBR2 BICRAL RPL7L1 AL035587.3
ENSG00000245261 ZNF318 ENSG00000287055 YIPF3 POLR1C CDC5L ENSG00000218261 ZNF451 BAG2 ENSG00000226803 SMAP1 LOC100132834 OGFRL1 KHDC1 CGAS MTO1 EEF1A1 CD109 COL12A1 COX7A2 CDC50A RPL26P20 HMGN3 HMGN3-AS1 ENSG00000231533
BCKDHB UBE3D ENSG00000280232 SNX14 RN7SKP209 CGA AKIRIN2 RRAGD MDN1 EPHA7 ENSG00000287683 UFL1 ENSG00000233797 MMS22L PNISR ENSG00000228506 LIN28B ENSG00000284999 ATG5 RTN4IP1 QRSL1 PDSS2 SEC63 FOXO3 ARMC2
CEP57L1 FIG4 AK9 WASF1 CDC40 AMD1 REV3L TRAF3IP2-AS1 TRAF3IP2 FYN LINC02541 ENSG00000289925 TSPYL4 TSPYL1 ENSG00000225549 RNF146 KIAA0408 MTCL3 AL034349.1 STX7 RPS12 SGK1 HBS1L LOC124901405 LOC101928373
PDE7B-AS1 MTFR2 IFNGR1 TNFAIP3 HEBP2 ENSG00000215878 REPS1 CITED2 LINC02941 ENSG00000232618 AL024474.2 FBXO30 EPM2A-DT STXBP5 SASH1 ENSG00000219487 PPIL4 LATS1 LOC645967 ENSG00000285889 SYNE1-AS1 SCAF8 AL355297.2 MIR4466 TMEM242
ENSG00000271040 SERAC1 GTF2H5 AGPAT4 ENSG00000280991 SFT2D1 LOC100289495 CCR6 AL121935.1 ENSG00000227508 PSMB1 PDGFA-DT PRKAR1B-AS1 ELFN1-AS1 IMMP1LP3 IQCE AC072054.1 AP5Z1 RNF216P1 ENSG00000290091 ENSG00000235944 ENSG00000291099 USP42 C1GALT1 COL28A1
UMAD1 ENSG00000283549 PHF14 ETV1 AHR ENSG00000236318 LINC02889 MIR1302-6 STEAP1B-AS1 TOMM7 ENSG00000286703 KLHL7 ENSG00000230658 TRA2A LINC02981 ENSG00000253552 HOXA-AS3 HIBADH CPVL FKBP14 PLEKHA8 ENSG00000283618 ENSG00000290103 AQP1 LSM5
SEPTIN7 SEPTIN7-DT ELMO1 STARD3NL YAE1-DT YAE1 ENSG00000237251 ENSG00000259826 LINC01449 C7orf25 MIR3943 STK17A MRPS24 SEPTIN7P2 ENSG00000291208 PHKG1 ZNF107 ERV3-1 ENSG00000226767 GUSB TYW1 ENSG00000291153 PMS2P4 TYW1B ENSG00000277072
ENSG00000289346 ENSG00000290833 CD36 LOC100420647 ENSG00000289996 DBF4 SLC25A40 SRI FZD1 AKAP9 CDK6 SAMD9 VPS50 TECPR1 PDAP1 BUD31 ATP5MF ATP5MF-PTCD1 ZNF789 ZNF655 ENSG00000272647 TRIM4 MCM7 AP4M1 TAF6
CNPY4 LAMTOR4 TRAPPC14 ZCWPW1 MEPCE TSC22D4 ENSG00000289760 POP7 IFT22 CUX1 NAPEPLD PMPCB DNAJC2 PSMC2 ENSG00000228393 RNU6-1322P PUS7 SYPL1 HBP1 AC073626.1 LINC01392 TFEC ENSG00000279086 LSM8 ASB15
ZNF800 SND1 ENSG00000240790 RBM28 RNU7-27P IMP3P2 TNPO3 TPI1P2 LOC101928782 BPGM CYREN AC083862.3 FMC1 FMC1-LUC7L2 RNU6-797P NDUFB2 NDUFB2-AS1 MRPS33 AC004918.4 AC244472.1 TRBC1 TAS2R39 CUL1 AC005229.4 EZH2
ENSG00000286171 AC073140.2 RNY4 ZNF746 ASB10 KMT2C FABP5P3 LINC01003 EN2 EN2-DT RBM33 LMBR1 ENSG00000289418 DYNC2I1 MIR3674 KBTBD11-OT1 MCPH1 MCPH1-DT FAM86B3P RNU6-682P AC079200.1 MTMR9 AF131216.4 CTSB ENSG00000255144
MSR1 SLC7A2 ENSG00000280453 MTUS1 LOC100128993 CSGALNACT1-AS1 CCAR2 TNFRSF10A TNFRSF10A-DT ADAMDEC1 ENSG00000253535 AC107373.2 PPP2R2A ESCO2 RNU6-1276P ELP3 ENSG00000253907 MIR4288 EXTL3 SARAF AC044849.1 DCTN6 DCTN6-DT TTI2 SNORD13
DUSP26 AF279873.3 AC124067.1 ERLIN2 LOC102723701 PLPBP ASH2L TCIM AC009630.2 KAT6A VDAC3 THAP1 ENSG00000286837 FNTA POMK ENSG00000253186 LOC124902100 RPL10AP2 ENSG00000290028 MCM4 AC013701.2 PCMTD1 ENSG00000228801 ENSG00000253924 AC113139.1
ATP6V1H MRPL15 LOC105375840 RPS20 SNORD54 ENSG00000253603 LINC00968 TOX-DT TOX GGH YTHDF3 ENSG00000270673 BHLHE22-AS1 ARMC1 MYBL1 VCPIP1 C8orf44-SGK3 PPP1R42 SULF1 EYA1 RDH10 RPL7 UBE2W ENSG00000258677 ENSG00000286113
CRISPLD1 ZC2HC1A ENSG00000286675 LINC01607 LOC124902076 TPD52 RPS5P5 RN7SL107P ZFAND1 LRRCC1 MMP16 ENSG00000253553 DECR1 TMEM67 NDUFAF6 TP53INP1 CPQ MTDH AP002982.2 LAPTM4B STK3 ENSG00000253666 SLEAR ZNF706 RRM2B
ENSG00000246263 UBR5 RNU6-1224P ATP6V1C1 AP003550.1 SLC25A32 DCAF13 AC012213.2 ENSG00000253477 ENSG00000285982 ENSG00000251003 ENSG00000253582 EIF3E LOC101927413 LOC105375713 EIF3H SAMD12 ENSG00000281641 TNFRSF11B MTBP MRPL13 ENSG00000253227 ENSG00000253438 ENSG00000278324 CYRIB
SLA ENSG00000289050 ENSG00000278454 MINCR TOP1MT ENSG00000181135 GRINA EXOSC4 AC109322.1 ENSG00000290230 ADCK5 AC084125.1 TMEM276-ZFTRAF1 TMEM276 AC084125.3 ZNF252P-AS1 ZNF252P RNU6-1327P KANK1 GLIS3-AS1 RNU6-694P PLPP6 RANBP6 KDM4C PTPRD
LURAP1L-AS1 MPDZ AL162386.2 ENSG00000289185 CCDC171 AL442638.1 ADAMTSL1 SAXO1 RRAGA HAUS6 PLIN2 RPS6 MLLT3 IFNA20P AL359922.2 CDKN2A CDKN2B-AS1 AL449423.1 AL163192.1 TOPORS TZMP1 ENSG00000288684 NDUFB6 SMU1 SPINK4
CHMP5 BAG1 UBE2R2-AS1 UBAP2 RN7SKP114 ENSG00000288949 DCAF12 TPM2 AL133410.2 GNE SLC25A51 ENSG00000234680 PGM5P2 RNA5SP283 LINC01410 AL512625.3 LINC01506 TJP2 C9orf40 ENSG00000203321 AL162726.1 HNRNPK RMI1 NAA35 TUT7
SECISBP2 ENSG00000229694 AL158071.4 SPTLC1 PRSS47P FGD3 SUSD3 MIRLET7A1HG MIRLET7F1 MIRLET7A1 AL161729.2 AL589843.1 AL354726.1 NANS TBC1D2 ENSG00000229338 PALM2AKAP2 RNU6-1039P ECPAS GNG10 SHOC1 POLE3 C9orf43 TNFSF8 CDK5RAP2
FBXW2 B3GALT9 PHF19 CNTRL STRBP PSMB7 NR6A1 ENSG00000236643 GOLGA1 PPP6C AL450263.1 SH2D3C DPM2 PTGES2 URM1 ENSG00000204055 LOC124900275 ENSG00000224988 FUBP3 PRRC2B RN7SL328P SETX GTF3C4 DDX31 SLC2A6
CAMSAP1 LINC02846 MIR4673 NOTCH1 NALT1 MIR4674 SNHG7 RABL6 ENSG00000213590 ENSG00000270259 NLGN4X TBL1X GOT2P7 ENSG00000289959 GEMIN8 RPS6KA3 ENSG00000288832 ACOT9 EIF2S3 ZFX GK TAB3 CXorf38 GPR34 GPR82
ENSG00000236751 USP11 PORCN PORCN-DT HDAC6 CCNB3 KANTR AL591212.1 UBQLN2 MIR223HG DGAT2L6 SNX12 NONO ITGB1BP2 OGT HDAC8 ENSG00000285547 PHKA1 XIST ENSG00000277577 ENSG00000291306 ENSG00000278039 ENSG00000223650 FTX PWWP3B
LOC101928335 NXT2 ACSL4 ENSG00000289365 AMMECR1 GNG5B PLS3-AS1 WDR44 SEPTIN6 ENSG00000279601 RNF113A NDUFA1 THOC2 XIAP STAG2 MBNL3 RTL8C ZNF449 ATP11C MTMR1 VMA21 AF274853.1 L1CAM AC245140.1 RPL10
AC245140.2 RN7SL697P PRKY ENSG00000114374 ENSG00000286009 DDX3Y TMSB4Y ENSG00000290853 EIF1AY TTTY10
